PMC10474047__F8
Homo sapiens, Harmonizome dataset PFOCR Pathway Figure Associations 2024

Neurod1/4-Ntrk3-Src pathway regulates gonadotrope cell motility during gonadotrope differentiation (Pathway Figure Optical Character Recognition, )

Study: PMC10474047
Link: https://pfocr.wikipathways.org/figures/PMC10474047__F8.html
Set type: pathway
Association: protein-pathway associations extracted from figures in published literature
Measurement: association by literature curation

Genes (12):
- NTRK3 (neurotrophic receptor tyrosine kinase 3)
- NEUROD1 (neuronal differentiation 1)
- PTPN13 (protein tyrosine phosphatase non-receptor type 13)
- DAB1 (DAB adaptor protein 1)
- ZYX (zyxin)
- MT-ND4 (mitochondrially encoded NADH dehydrogenase 4)
- CSK (C-terminal Src kinase)
- PTPN12 (protein tyrosine phosphatase non-receptor type 12)
- SRCIN1 (SRC kinase signaling inhibitor 1)
- MT-ND1 (mitochondrially encoded NADH dehydrogenase 1)
- PTPN11 (protein tyrosine phosphatase non-receptor type 11)
- PTPN1 (protein tyrosine phosphatase non-receptor type 1)
